Organism: Homo sapiens
Source: Harmonizome dataset DisGeNET Gene-Disease Associations
Set type: disease
Association: gene-disease associations curated from genetic association studies
Measurement: genetic association by data aggregation from genome-wide association and other genetic association studies

Genes (32):
ATG4A, BCL2, CASP3, CASP8, CD1C, CD1D, CIITA, CTSG, ELANE, FADD, IFNB1, IFNG, IFNGR1, IKBKG, IL12RB1, IL21, IL21R, IL6, ITGAE, KHDRBS1, MTTP, MYD88, NFKB1, NOD2, PPARG,
SMPD3, SOCS1, SPP1, TLR2, TLR4, TNF, TNFRSF1A

Gene list: Bcg Infection
Link: https://www.disgenet.org/browser/0/1/0/C0860040
